# Feingold syndrome

Organism: Danio rerio
Source: Alliance of Genome Resources disease annotations
Evidence codes: IEA electronic annotation

A syndrome characterized by variable combinations of microcephaly, limb malformations, esophageal and duodenal atresias, and learning disability/mental retardation.

Associated genes (1):
- mycn (MYCN proto-oncogene, bHLH transcription factor): implicated via orthology, IEA based on MYCN (Hsa)

Identifier: DOID:0060464
Synonyms: Brunner Winter syndrome; digital anomalies with short palpebral fissures and atresia of esophagus or duodenum; FGLDS; microcephaly and digital abnormalities with normal intelligence; microcephaly-digital anomalies-normal intelligence syndrome; Microcephaly, Mental Retardation, and Tracheoesophageal Fistula Syndrome
Parent terms: is a autosomal dominant disease; is a intellectual disability; is a microcephaly; is a syndrome; is a Congenital Limb Deformities; is a Tracheoesophageal Fistula
